oxidoreductase activity, acting on the CH-NH group of donors, NAD or NADP as acceptor
Saccharomyces cerevisiae S288C, Gene Ontology annotations

Catalysis of an oxidation-reduction (redox) reaction in which a CH-NH group acts as a hydrogen or electron donor and reduces NAD or NADP.

Identifier: GO:0016646
Parent terms: is a oxidoreductase activity, acting on the CH-NH group of donors
Child terms with annotated genes: dihydrofolate reductase activity (1); methylenetetrahydrofolate dehydrogenase (NAD+) activity (1); methylenetetrahydrofolate dehydrogenase (NADP+) activity (3); methylenetetrahydrofolate reductase [NAD(P)H] activity (2); pyrroline-5-carboxylate reductase activity (1); saccharopine dehydrogenase activity (2); FMN reductase [NAD(P)H] activity (2); riboflavin reductase [NAD(P)H] activity (1)
Aspect: molecular function
Evidence codes: ISS sequence or structural similarity

Genes annotated directly (1):
- YGL159W (uncharacterized protein): enables, ISS

Further genes annotated to more specific terms (11):
- MET12 (methylenetetrahydrofolate reductase (NAD(P)H) MET12)
- LYS9 (saccharopine dehydrogenase (NADP+, L-glutamate-forming))
- PRO3 (pyrroline-5-carboxylate reductase)
- LYS1 (saccharopine dehydrogenase (NAD+, L-lysine-forming))
- ADE3 (trifunctional formate-tetrahydrofolate ligase/methenyltetrahydrofolate cyclohydrolase/methylenetetrahydrofolate dehydrogenase ADE3)
- MET13 (methylenetetrahydrofolate reductase (NAD(P)H) MET13)
- DFR1 (dihydrofolate reductase)
- ARO2 (bifunctional chorismate synthase/riboflavin reductase)
- MTD1 (methylenetetrahydrofolate dehydrogenase (NAD(+)))
- LOT6 (flavin-dependent quinone reductase)
- MIS1 (trifunctional formate-tetrahydrofolate ligase/methenyltetrahydrofolate cyclohydrolase/methylenetetrahydrofolate dehydrogenase MIS1)
